NDFIP1 (Homo sapiens): relations recorded in curated interaction databases

NDFIP1 interacts with ALG6 (BioGRID) [PMID 33961781]; ARMH4 (IntAct/BioGRID) [PMID 28514442, 33961781]; AVPR1B (BioGRID) [PMID 33961781]; BACE2 (BioGRID) [PMID 33961781]; BDKRB1 (IntAct/BioGRID) [PMID 28298427]; C16orf92 (BioGRID) [PMID 33961781]; C19orf18 (BioGRID) [PMID 33961781]; CALCOCO2 (BioGRID) [PMID 33545068]; CCR2 (IntAct/BioGRID) [PMID 28298427]; CD83 (IntAct/BioGRID) [PMID 28514442, 33961781]; CIC (BioGRID) [PMID 29844126]; CTXN1 (BioGRID) [PMID 33961781]; CX3CL1 (BioGRID) [PMID 33961781]; DRD2 (IntAct/BioGRID) [PMID 28514442]; EDAR (BioGRID) [PMID 33961781]; EGFR (BioGRID) [PMID 20534535]; EMC1 (BioGRID) [PMID 33961781]; ENTPD7 (IntAct/BioGRID) [PMID 28514442, 33961781]; FAM168A (BioGRID) [PMID 33961781]; FAM8A1 (IntAct/BioGRID) [PMID 28514442, 33961781]; FCER1A (BioGRID) [PMID 33961781]; GINM1 (IntAct/BioGRID) [PMID 26186194, 28514442, 33961781]; HAVCR1 (BioGRID) [PMID 29742433]; HCST (BioGRID) [PMID 33961781]; HEPACAM2 (IntAct/BioGRID) [PMID 26186194, 28514442, 33961781].
NDFIP1 interacts with HNF4A (BIND) [PMID 14988562]; IFNAR1 (BioGRID) [PMID 33961781]; IFNGR1 (IntAct/BioGRID) [PMID 28514442, 33961781]; IL32 (BioGRID) [PMID 33961781]; IQCF3 (BioGRID) [PMID 26186194]; ITCH (BioGRID) [PMID 25632008, 26245901, 28747490]; IZUMO1 (IntAct/BioGRID) [PMID 28514442]; KCNC3 (BioGRID) [PMID 33961781]; KCNK18 (BioGRID) [PMID 33961781]; KCNK3 (IntAct) [PMID 36012204]; KCNK4 (BioGRID) [PMID 33961781]; LRRIQ1 (IntAct/BioGRID) [PMID 28514442, 33961781]; LRRN2 (BioGRID) [PMID 33961781]; MANSC1 (IntAct/BioGRID) [PMID 28514442, 33961781]; MAP1LC3B (BioGRID) [PMID 33545068]; MAP3K7 (BioGRID) [PMID 25632008]; MAPT (IntAct) [PMID 35063084]; MARCHF1 (BioGRID) [PMID 33961781]; MAVS (BioGRID) [PMID 23087404]; MRAP2 (IntAct/BioGRID) [PMID 28514442, 33961781]; MYCT1 (BioGRID) [PMID 33961781]; NBR1 (BioGRID) [PMID 33545068]; NDFIP2 (BioGRID) [PMID 33961781]; NEDD4 (BioGRID/HPRD) [PMID 11042109, 27173227, 31578285, 33961781]; NEDD4L (BioGRID) [PMID 22213801].
NDFIP1 interacts with NRSN1 (BioGRID) [PMID 33961781]; NTRK1 (BioGRID) [PMID 29911254]; NTRK2 (BioGRID) [PMID 29911254]; NTRK3 (BioGRID) [PMID 29911254]; OPN4 (IntAct/BioGRID) [PMID 26186194, 28514442, 33961781]; OR10H1 (BioGRID) [PMID 33961781]; OR10H2 (BioGRID) [PMID 33961781]; PIGH (BioGRID) [PMID 33961781]; PIGN (BioGRID) [PMID 33961781]; PRRG3 (IntAct/BioGRID) [PMID 26186194, 28514442, 33961781]; PTEN (BioGRID) [PMID 20534535, 22213801, 24798731]; PTGFR (IntAct/BioGRID) [PMID 26186194, 28514442, 33961781]; PTGIR (BioGRID) [PMID 33961781]; PTPRN2 (BioGRID) [PMID 33961781]; RHOC (BioGRID) [PMID 31871319]; RHOQ (BioGRID) [PMID 31871319]; RHOU (BioGRID) [PMID 31871319]; RNF149 (BioGRID) [PMID 33961781]; RPS6KA1 (IntAct/BioGRID) [PMID 32707033]; RUSF1 (IntAct/BioGRID) [PMID 28514442]; SLC11A2 (IntAct/DIP/BioGRID) [PMID 18776082, 19706893]; SLC18A2 (BioGRID) [PMID 33961781]; SLC1A1 (IntAct/BioGRID) [PMID 28514442, 33961781]; SLC20A1 (IntAct/BioGRID) [PMID 28514442, 33961781]; SLC22A8 (BioGRID) [PMID 33961781].
NDFIP1 interacts with SMO (IntAct/BioGRID) [PMID 28298427]; SMURF1 (BioGRID) [PMID 23087404]; SNCA (BioGRID) [PMID 27173227]; STX11 (BioGRID) [PMID 33961781]; TCIRG1 (BioGRID) [PMID 33961781]; TEX29 (BioGRID) [PMID 26186194, 33961781]; TGFBR2 (IntAct/BioGRID) [PMID 26186194, 28514442]; TMEM192 (BioGRID) [PMID 33545068]; TMEM231 (IntAct/BioGRID) [PMID 26186194, 28514442, 33961781]; TMEM92 (BioGRID) [PMID 26186194]; TNFRSF10A (BioGRID) [PMID 33961781]; TNFRSF10B (IntAct/BioGRID) [PMID 26186194, 28514442, 33961781]; TNK1 (IntAct/BioGRID) [PMID 32707033]; TOLLIP (BioGRID) [PMID 33545068]; TPCN2 (IntAct/BioGRID) [PMID 28514442, 33961781]; TRIM67 (BioGRID) [PMID 36215168]; TSPAN3 (IntAct/BioGRID) [PMID 26186194, 28514442, 33961781]; UBE2L3 (BioGRID) [PMID 25632008]; UFL1 (BioGRID) [PMID 32807901]; UNK (BioGRID) [PMID 25737280]; UQCRH (IntAct/BioGRID) [PMID 32296183]; WEE2-AS1 (BioGRID) [PMID 36168628]; WWP1 (BioGRID) [PMID 29635000, 33961781, 35264565]; WWP2 (BioGRID) [PMID 26186194, 31048545, 31578285]; ZDHHC7 (IntAct/BioGRID) [PMID 26186194, 28514442].
NDFIP1 is in a complex with NEDD4L (CORUM) [PMID 19706893]; SLC11A2 (CORUM) [PMID 19706893].